modified amino acid transmembrane transporter activity
Homo sapiens, Harmonizome dataset GO Molecular Function Annotations

Catalysis of the transfer of modified amino acids from one side of a membrane to the other. (Gene Ontology, GO_0072349)

Link: http://amigo.geneontology.org/amigo/term/GO:0072349
Set type: molecular function
Association: gene-molecular function associations from curated gene annotations
Measurement: association by literature curation

Genes (12):
SLC7A11, SLC6A8, SLC25A26, SLC7A9, SLC1A4, SLC3A1, SLC16A12, SLC22A16, SLC16A2, SLC22A5, CTNS, SLC22A4
